Set: splice
Species: Homo sapiens
Database: Harmonizome dataset GeneRIF Biological Term Annotations
Set type: biological term
Association: gene-biological term associations from literature-supported statements describing functions of genes
Measurement: association by literature curation

Genes (864):
AAAS ABCA1 ABCA3 ABCA4 ABCA5 ABCB11 ABCB4 ABCC1 ABCC11 ABCC12 ABCC5 ABCD1 ABCD2 ABCD3 ABCG1 ABCG5 ABL1 ACAD9 ACADM ACE ACHE ACTN4 ADAM15 ADAMTSL4 ADAR
ADARB1 ADCYAP1R1 AGER AGTR1 AICDA AKT2 ALAS2 ALG8 ALOX15B AMACR ANKHD1 ANTXR1 AP1S1 AP3B2 AP4M1 APC APH1A APH1B APOA2 APOB APTX AR ARHGAP32 ARID3B ARMS2
ASB15 ASB9 ASGR1 ASGR2 ASMT ASPM ASXL2 ATP2A2 ATP7A ATP7B ATP8B1 ATR ATXN7 AUH AXIN1 AZIN1 B3GLCT BACE1 BAD BAG6 BAZ2A BBS1 BBS2 BBS4 BCL11A
BCL2L1 BDKRB1 BEST1 BIN1 BIRC5 BMPR1A BOK BRAF BRCA1 BRCA2 BRMS1 BTK BTNL2 C1S CA2 CAB39L CABYR CACNA1A CACNA1B CACNA1C CACNA1D CACNA1I CACNA1S CACNG2 CALCR
CASK CASP9 CASR CBS CCDC122 CCKBR CCND1 CCNT1 CD244 CD28 CD44 CD46 CD55 CD83 CD8B CD99 CDC25B CDC5L CDC73 CDH1 CDH23 CDH3 CDHR1 CDK5RAP2 CDKN2A
CDKN2B-AS1 CEACAM1 CEACAM5 CELF4 CEP290 CETP CFH CFLAR CFP CFTR CHD7 CHEK2 CHM CHPF CHRNE CIMAP1A CLCN1 CLCN7 CLRN1 CMTM8 CNBP CNGA3 CNGB3 CNR1 COCH
COG7 COG8 COL1A1 COL2A1 COL4A4 COL4A5 COL5A1 COL6A1 COL6A2 COL6A3 COL7A1 CPE CPSF1 CR2 CREM CRHR1 CRHR2 CRNKL1 CRYBA1 CRYBG2 CSNK1A1 CSRP3 CTBP1 CTLA4 CTNNB1
CTSC CTSE CTSL CXADR CXCL12 CXCR3 CYBA CYBB CYLD CYP21A2 CYP26B1 CYP27B1 D2HGDH DCAF17 DCLK1 DDR2 DEK DICER1 DIDO1 DKC1 DLG3 DLG4 DMD DNAH11 DNAJC19
DNMT3B DPP10 DPP6 DRAM1 DRD2 DROSHA DSG1 DSG2 DSP DSPP DTNA DUSP4 DUX4L1 ECSCR EDA EDAR EDN1 EFCAB14 EGFR EGR1 ELP1 ENAH ENG EP300 EPB41
EPOR ERAP2 ERBB2 ERBB4 ERG ESR1 ESR2 ETS1 EVA1C EVC2 EXT1 EYA1 F11 F11R F13A1 F2 F5 F7 F8 FADS1 FADS2 FANCA FANCC FANCL FAS
FBLN1 FBN1 FBXO17 FBXW11 FCAR FCER2 FERMT1 FEZ1 FFAR4 FGA FGB FGF4 FGFR2 FH FHIT FLCN FLNA FLNB FLT1 FOLH1 FOXO1 FOXO4 FOXP3 FPGS FRMD7
FSHR FTSJ1 G6PD GABBR1 GABRA1 GAD1 GALNT3 GAN GANAB GARIN1A GBA1 GBP3 GBP5 GCSH GDPD1 GFAP GFPT1 GGCX GH1 GHR GHRH GHRHR GHSR GIGYF1 GIP
GIPR GJB2 GLA GLDC GLI1 GLIPR1 GLS GNAS GNAT2 GNB3 GNB5 GNE GNPTAB GNPTG GNRHR GOLGA4 GOLGA8F GPBP1 GPHN GRHL3 GRIA1 GRIA2 GRIA3 GRIA4 GRIN1
GRIP1 GRM1 GRN GSK3B GSR GSTM4 GSTO2 GSTP1 GUCY1A1 HACD1 HARS1 HAS1 HAX1 HBA1 HBA2 HBB HDC HFE HGD HGF HIF1A HIF3A HLA-DRB1 HLA-G HLTF
HMBS HMGA1 HMGA2 HNF1A HNRNPA1 HNRNPA2B1 HNRNPF HNRNPH1 HNRNPK HNRNPL HNRNPM HNRNPR HPRT1 HPS1 HPSE HRAS HRH4 HSF4 HSPA9 HTR2C HTR4 HTR7 IDE IDS IDUA
IGF1 IGF1R IKBKG IKZF1 IL12RB1 IL15 IL15RA IL21 IL23A IL23R IL33 IL4 IL6R IL7 IL7R INF2 ING4 INS INSR IRAK1 IRF3 ISG15 ITGA10 ITGA2B ITGA5
ITGA6 ITGA7 ITGB1 ITPA JAG1 JAK2 KAT5 KCNH2 KCNIP2 KCNJ13 KCNK10 KCNK2 KCNMA1 KCNQ1 KCNQ2 KDM2B KDR KHDRBS3 KIF5A KLF4 KLF6 KLK10 KLK12 KLK2 KLK3
KLK6 KLK8 KMT2A KMT5C KRAS KRT80 L1CAM LAMA1 LAMA3 LAMA4 LDLR LDLRAP1 LDOC1 LEMD3 LGALS1 LGALS9 LHB LHCGR LHX4 LILRA2 LIPH LMNA LOC389607 LOXL4 LPO
LRP5 LRP6 LRP8 LRRC7 LST1 LTA LTB4R LTB4R2 LUC7L3 MACC1 MADD MAGEA10 MAP3K20 MAPK1 MAPK3 MAPKAP1 MAPT MARK3 MASP1 MB MBNL1 MCFD2 MDM2 MECP2 MEIS2
MEIS3 MELTF MERTK MET MFN2 MIA MID1 MIP MIR145 MITF MKNK2 MLC1 MLH1 MLLT1 MMP2 MMP9 MOG MPC1 MPDZ MSH2 MSH5 MST1R MTM1 MTNR1A MTRR
MTTP MTUS1 MUC1 MYD88 MYO15A MYO6 MYO7A NAIP NCBP2 NCOR1 NCOR2 NCR3 NCS1 NCSTN NDEL1 NDRG2 NEDD4L NEK2 NEWENTRY NF1 NFKB1 NLGN3 NLGN4X NLGN4Y NLRP12
NLRP3 NNAT NOS1 NOS2 NOS3 NOX4 NOX5 NPHP1 NPHP4 NPHS1 NPL NPR2 NR3C1 NR3C2 NRG1 NRG4 NSUN2 NTRK1 NTRK2 NTSR1 ODF2 ODF4 OGN OPN3 OPRM1
OSBPL8 OTOF OXCT1 P2RX7 P3H1 PAFAH1B2 PAH PAK3 PARG PARK7 PAX2 PAX6 PBX1 PCBP2 PCDH17 PCGF2 PCID2 PDCD1LG2 PDE4A PDE4B PDE6A PDE6C PDE9A PDF PDGFC
PDHA1 PDXP PEX1 PEX10 PEX12 PEX19 PEX26 PEX6 PFKFB3 PGAM5 PHF5A PICALM PIK3R1 PINK1 PIP5K1C PITPNA PITPNB PKD1 PKD2 PKP1 PLA2R1 PLAUR PLCE1 PLK1 PLP1
PML POFUT3 POFUT4 POLB POLR2A POPDC1 POU1F1 POU2F3 PPP1CC PPP1R14D PPP1R1B PRKAR1A PRKCD PRKCSH PRKDC PRKG2 PRKN PRLR PRMT2 PRPF19 PRPF3 PRPF31 PRPH PRPH2 PRR11
PTAFR PTBP1 PTCRA PTEN PTGER3 PTGS1 PTGS2 PTK2 PTK7 PTPN11 PTPN22 PTPRA PTPRC PTPRD PTPRS PYCR1 PYGM QARS RAB18 RABL6 RAD51 RAET1E RAF1 RAG1 RAP1A
RAP1GDS1 RASGRP1 RB1 RBAK RBM14 RBM4 RBM5 RBP4 RDX REL RGR RGS4 RGS6 RHD RIGI RIPK3 RNASEH2B RNF6 RNF8 RNU1-4 RNU12-2P RPL3 RRAD RREB1 RS1
RSPH4A RUNX1 RUNX2 RXFP1 RXRA RYK RYR2 RYR3 SAMHD1 SAP30 SCN1A SCN2A SCN5A SCN9A SDHB SDHC SEC63 SECISBP2 SEPHS1 SERINC5 SERPING1 SETMAR SF1 SF3B1 SFTPA1
SFTPD SGK1 SH3BP1 SH3D19 SIAH1 SIGLEC10 SIM2 SIRT2 SLAMF7 SLC12A3 SLC19A1 SLC1A2 SLC1A3 SLC25A13 SLC26A4 SLC26A5 SLC29A3 SLC2A1 SLC2A9 SLC35A2 SLC40A1 SLC45A2 SLC6A2 SLC6A3 SLC6A5
SLC6A8 SLC8A1 SLIT2 SMAD2 SMAD3 SMAD4 SMAD6 SMARCA2 SMARCA4 SMC1A SMG1 SMN1 SMN2 SMNDC1 SNCA SNRNP48 SNRPB SOD1 SON SORBS1 SOX10 SOX5 SP1 SPARC SPG11
SPG7 SPINK5 SPP1 SPRED1 SQSTM1 SRC SRRT SRSF1 SRSF6 SRSF9 SSRP1 STAB2 STARD7 STAT1 STK11 STRADA SULF1 SULF2 SURF1 SYNE1 SYTL2 TACC1 TACR2 TAF1 TAFAZZIN
TBP TBX19 TBX22 TCERG1 TCF7L2 TCIRG1 TDH TERT TFF2 TFPI2 TG TGFBR1 TGFBR2 TGIF1 TGM1 THPO TIA1 TIAL1 TICAM2 TIMP1 TLN2 TMC1 TMPRSS13 TMPRSS2 TMPRSS6
TMPRSS9 TNC TNFRSF10B TNFRSF10D TNFRSF13B TNFRSF13C TNFRSF1A TNFSF13 TNFSF13B TNIP1 TNNT2 TOMM40 TP53 TP63 TP73 TPM2 TRA2B TRAF2 TRAPPC2 TRAPPC9 TRIM25 TRIM37 TRNT1 TRPM8 TRPV1
TSC1 TSG101 TSHB TTN U2AF1 U2AF2 UBE2N UBE2V2 UBE3B UBE4B UGT1A UGT1A1 UGT2A1 USB1 USH1C VAV3 VCAN VEGFA VHL VIPR2 VWF WAS WASHC5 WDR76 WRN
WT1 WTAP XAF1 XIAP XPC YARS2 YBX1 YTHDC1 ZAP70 ZEB2 ZGPAT ZNF300 ZNF468 ZNF804A
